Organism: Homo sapiens
Source: Harmonizome dataset Pathway Commons Protein-Protein Interactions
Set type: interacting protein
Association: protein-protein associations from low-throughput or high-throughput protein-protein interaction data
Measurement: association by data aggregation

Genes (852):
MCM5, PLPBP, HSPB1, RACK1, ITGA5, GCA, ACTR3, TRIM28, MEX3D, DBN1, SRSF2, ITSN2, DIAPH1, CBL, CAPRIN1, FLNA, IK, EIF6, NUCLEOLIN, EPN1, CNOT4, RPS3, SRSF1, HNRNPD, SYNCRIP,
ERLIN1, RARS1, CKAP5, MKNK2, NONO, NUP160, SART3, HNRNPA0, SEPTIN7, TOP2A, LDHA, TCP1, ANXA1, QKI, TRMT6, PICALM, PUS7, EIF4H, SFPQ, IPO5, CNOT7, IGF2BP3, STUB1, RPL23, PRPF3,
EPRS1, EIF5, WDR36, PARP1, GUF1, HNRNPC, TFB2M, PRMT1, PFKL, API5, MAPKAPK5, HS2ST1, NUP35, NKX1-1, CCT3, DHX9, HNRNPA3, SRSF6, AKAP8, U2SURP, HBZ, HSPA6, EEF2, ACAT1, LYPLA1,
PGD, TUFM, PRDM4, SNRPD2, FLNB, RPL35, SF3B1, EIF4B, RPS6, GLRX3, POP1, ZC3HAV1, IMP3, EIF3C, MAPK11, HMGB3, SNRPA, SRI, DCC, IARS1, KRT2, PRDX6, MIF, RPTOR, FLOT1,
TUBB, NUP62, ATP5ME, AHSA1, UTP18, MBNL1, SEH1L, USP39, DDX42, SNRPB2, EIF3M, LRRC59, HSPD1, TBC1D15, NAPA, KIF2C, HBG2, RBM10, LONP1, RPS11, TRMT2A, RPL10, RPS4X, PCBP2, SDHA,
SRP14, RAB35, EIF2S3, SEC24C, EFTUD2, IGF2BP2, NUP58, SAR1B, UBL5, MOGS, SRSF5, ADAMTSL4, RPS20, GALK1, ACTR2, EXOSC4, RBM39, PPIL1, DDX46, NUP107, PML, LYPLA2, CNOT1, SF3A1, MAPK1,
APEX1, ARF5, PARN, DECR1, RPLP0, KPNB1, PUM1, MACROD1, SRSF3, PPID, RPL18A, VARS2, SUMO1, RPS3A, PAFAH1B3, SUPV3L1, ALDH18A1, RPSA, PSMD12, PRRC2A, TRAP1, EIF2S2, HBA2, VCP, NUP153,
EIF2A, CIRBP, HEXIM1, PTPN23, XRCC6, PRRC2B, NUP93, DHX38, SERBP1, KANK2, PAICS, FN1, PFDN2, CNOT3, HSPA5, FUBP1, SRSF4, HSDL2, FASN, RPS23, HADHA, PTPN11, TTLL12, NELFA, PLK1,
TAGLN2, POP5, S100A8, EIF4G1, AGO2, RTRAF, CNOT6L, HNRNPA2B1, FXR1, CNOT8, TMEM214, KHSRP, PSPC1, FEN1, SRPRA, PPP1R10, EIF5B, STOM, SF3B5, PPP2R1A, PLOD1, PSMA7, PSMA1, HSPE1, CCDC124,
LGALS1, UBR4, CTSD, RPL12, PDCD6IP, S100A7, PSMA4, CPSF1, RCC1, CSE1L, STON2, PCM1, XPO5, DDX39B, RPL8, PECR, IMMT, PSME3, G3BP2, MRPS23, PFKP, HNRNPA1, POLR2B, POLR2C, PPIA,
UCK2, DUS3L, RHEB, VARS1, ESD, UBE2NL, MARS1, CAPN1, RBMX, EIF3D, H1-10, PRMT5, CNOT12, SNRNP200, SLC25A5, CDK1, RAP2B, HNF4A, NUP214, TXN, PRKCB, NAA15, HSPA7, PEG10, EBNA1BP2,
H3-4, NELFB, NAA38, RPS19, CHD4, HNRNPK, RANBP1, RPL13A, CSNK2B, HNRNPLL, PCMT1, SMYD2, EIF4EBP1, DDX18, ADGRB1, CAPZA1, PES1, UPF1, TOMM34, EIF4A2, SRSF7, PEG3, EIF3I, RPL6, EMD,
NTPCR, G3BP1, SF3B3, HNRNPAB, ITGA4, MACROH2A1, FUBP3, RPL38, DDX21, NRF1, RPL31, PSMD11, GNAI3, EHHADH, GMPS, LARS1, DBR1, RPL7, NANS, PSMD9, PRPF19, ARRB1, KIDINS220, ZNF787, DDX47,
DDX1, DHRS2, IRS1, HIP1, PI4KA, CWF19L1, POLR1C, NUP54, TMPO, RPS12, FERMT3, MARCKS, ACTC1, GRB2, AIMP1, PPP2CA, CLTA, EEF1B2, IPO7, ANKRD17, VAPA, HNRNPH1, ASPH, DPY30, DDOST,
RPL27A, VTA1, VPS35, KRT6A, GSTP1, DRG1, MCM3, HSPA8, EIF4A1, RPL13, ABT1, TRIM27, HSPB2, PUS1, POLRMT, IGF2BP1, YTHDF2, STRAP, DDX5, NOC4L, FSCN1, U2AF2, SF3A3, NUP50, PABPC4,
CRKL, CSNK2A1, RPL11, HNRNPU, ARPC5, GSTK1, EMX2, MLST8, GCN1, RPL3, YARS1, DDX3Y, GNB1L, STMN1, MDN1, PHF5A, CSDE1, PRKCA, PABPC1, TRMT112, SEC31A, CCT4, MICU1, DNMT1, CCT2,
LUC7L, NCBP1, USP10, PDHA1, POM121, ILF2, LUC7L3, ATP5F1C, ATXN2L, ACO2, XRCC5, RPL18, ARCN1, ARL2, CAD, SUB1, PSMB1, DDX3X, EIF3L, GTF2B, ASF1A, KARS1, PSMD2, ARPC3, MOV10,
SGPL1, GART, DHX15, CPSF2, ZYX, EIF2S1, CFL1, SRM, KHDRBS1, DDX17, HMGA1, LRRC47, PSMC5, PRP4K, ABCF1, HNRNPR, ATP5F1B, PAN3, PSMD3, SLIRP, POLR2E, USP7, TIAL1, VAMP8, NUP88,
SCAP, ZCCHC3, SPATS2L, RPS8, CNOT11, RPS7, CHMP4B, DYNC1H1, PIN1, SF1, CCT7, PHB2, POLR3D, UBE2M, ETF1, FMR1, IMPDH2, AK2, BYSL, ESYT1, EML4, CCT6A, UBC, CTSH, HMGB2,
LARP4, HSPA1L, GEMIN5, RPS15A, EMG1, LSM14A, ACOT9, PDCD10, DNAJC7, DDX55, AP2S1, RPS28, PAK2, EWSR1, MEMO1, MTHFD1, HSPA9, CNOT6, HSP90AB1, PCBP1, HDLBP, MKNK1, CAPZB, EEF1D, RUVBL2,
RAB10, DARS1, PYCR1, LMNA, KRT16, NCBP2, MAPK14, SMU1, RANBP2, BUB3, CCT8, PTGES3, FARSB, CYCS, PRKDC, DAZAP1, MYL6, NUP133, EIF4A3, ATAD3A, FARP1, HSD17B10, HNRNPDL, AAAS, KRT19,
H2BC13, ACP1, APRT, PPP1CC, MRTO4, RAC2, RRP12, HEATR1, TRMT61A, DHX16, TUBB4B, SPTBN1, NMT1, SDCBP, TDO2, HIP1R, PPIH, MATR3, NUP188, YWHAZ, TARDBP, SDHB, CHCHD3, RAE1, CDC5L,
ASCC3, PIK3R2, SCAF4, PIP4K2A, TSR1, H1-4, RPL4, TYMP, DNM2, CNOT10, EIF3A, H3-3A, CSNK2A2, ANP32B, H1-2, HBE1, CPSF7, TPR, SYK, ZC3H4, RPS17, ESF1, TSN, PRKCG, RPS26,
RPS18, EIF4EBP3, PLEC, RPS29, RPL21, NOLC1, STIP1, SNRPD3, CCT5, ELAVL1, TRAF6, PPP1CA, VASP, RPS6KA5, RPS21, GPKOW, PAN2, RPL24, RCC2, MAPRE1, RPS24, APP, CNP, EIF3J, TAF15,
HEXIM2, NOP9, GAPDH, PRPF8, NUDT21, MCM2, CBX3, HK2, NOP56, SND1, SNRPF, CNBP, RPL32, SMARCA5, CLTC, NUP210, SF3B2, INPPL1, ACTN4, ABCE1, DHX36, RPL26, TFPI, EIF4G3, FKBP4,
RAP1B, MRPL43, SMARCA4, LARP4B, CPSF6, RBM3, EIF3B, PNP, TOP1, PFN1, LRPPRC, RPL5, RPL23A, HMGB1, LARP1, TSLIG3B, SARS1, DHX30, NUP98, RPS2, SNRPD1, HNRNPM, HSPA1B, QARS, SRP9,
NSUN2, UBXN11, RSL1D1, KRT8, GP1BB, FBL, RPS4Y1, CNOT9, NDUFA2, RNMT, PSMC6, NUP85, FUS, ZC3H15, IGF2R, RPS27, PABPN1, RPL10A, U2AF1, CAPNS1, PRDX2, EPS15, RPS9, SSRP1, CLPB,
TJP1, MCM7, HNRNPF, AP2A1, CD83, RPL7A, LMNB1, NUP155, SMARCC1, FLNC, POLR3A, RAC1, CACYBP, XPO1, PRRC2C, HP1BP3, RPS25, AKR7A2, HKDC1, CHMP2A, PRDX1, RPL15, EIF3H, PSMB2, EIF4EBP2,
DKC1, NXF1, SART1, CORO1C, SSBP1, MCM4, VDAC1, MACF1, ACSM3, ACLY, PMVK, NUDC, HNRNPH3, EIF3E, ALYREF, RPS14, TARS1, PPT1, TYMS, KPNA2, SNX3, GTF2I, ATP5F1A, COASY, RPS5,
NARS1, VCAM1, LUC7L2, RPL17, RPS10, RPL22, PPA1, PSMD13, SNRPC, RBM42, TNPO1, ASS1, RAVER1, CD2AP, EIF4G2, YES1, AP2M1, BLVRB, TSLIG3A, EIF4ENIF1, PRPF6, PDCD6, RPS6KB1, ILF3, LSM3,
TOX4, SNRNP70, EIF4E2, EPS15L1, SCRIB, PGAM5, YWHAE, COPA, DDX6, MRPL19, POLR3C, NME2, RTCB, MYBBP1A, IGHG1, RPN1, EEF1A1P5, AARS1, CNOT2, VIM, DDX54, CHCHD1, TUBB6, GTPBP1, HSPA2,
YWHAB, NDUFS3, H4C6, MRPS12, PPP1CB, P4HB, EIF3F, TCERG1, GOLGA7, CLIC1, RPL19, ALDOA, AFDN, RPL30, STAT5B, EDC4, NUP42, NQO1, TTC9C, SMCHD1, ONECUT1, SSB, BOLA2, DNAJC9, NUP37,
XRN2, SRSF9, RAN, APOE, PHGDH, YBX1, MTREX, TFAM, MAP4, RPS13, HSP90AA1, IST1, NELFCD, EIF3G, ME2, RBM14, CYFIP1, INTS6, PHB1, TJP2, MPHOSPH10, GANAB, VDAC2, GTPBP10, PTBP1,
KRT9, CCAR1, RBM4, HNRNPL, NUP205, RPA1, MTOR, RFC4, EIF3K, NUP43, NDUFS1, TUBA1C, NACA, PEPD, ANKHD1, SLC2A1, RPP30, VCL, SNRPE, FASTKD2, HBG1, MYH9, MYO18A, CSNK1A1, AIMP2,
UBAP2L, NME1

Gene list: EIF4E
eukaryotic translation initiation factor 4E. The protein encoded by this gene is a component of the eukaryotic translation initiation factor 4F complex, which recognizes the 7-methylguanosine cap structure at the 5' end of cellular mRNAs. The encoded protein aids in translation initiation by recruiting ribosomes to the mRNA. Association of this protein with the 4F complex is the rate-limiting step in translation initiation. Three transcript variants encoding different isoforms have been found for this gene. [provided by RefSeq, Jan 2012] (NCBI Entrez Gene Database, 1977)
Link: http://www.ncbi.nlm.nih.gov/gene/1977
